GO0033554 cellular response to stress
Mus musculus, miEAA, miRWalk GO mature

microRNAs (5):
mmu-miR-132-3p, mmu-miR-340-5p, mmu-miR-34b-5p, mmu-miR-425-5p, mmu-miR-541-5p
